Organism: Homo sapiens
Source: Blood transcription modules (Li and others, 2014)

Genes (17):
- ABLIM3 (actin binding LIM protein family member 3)
- ACSBG1 (acyl-CoA synthetase bubblegum family member 1)
- ARHGAP6 (Rho GTPase activating protein 6)
- ASAP2 (ArfGAP with SH3 domain, ankyrin repeat and PH domain 2)
- ITGA2B (integrin subunit alpha 2b)
- ITGB3 (integrin subunit beta 3)
- ITGB5 (integrin subunit beta 5)
- LGALSL (galectin like)
- MFAP3L (microfibril associated protein 3 like)
- MPL (MPL proto-oncogene, thrombopoietin receptor)
- PDE5A (phosphodiesterase 5A)
- PROS1 (protein S)
- TGFB2 (transforming growth factor beta 2)
- THBS1 (thrombospondin 1)
- TPM1 (tropomyosin 1)
- TPM4 (tropomyosin 4)
- WASF3 (WASP family member 3)

Module: platelet activation - actin binding (M196)
